Organism: Homo sapiens
Source: Enrichr library huMAP
Set type: proteins that physically interact with the named protein or belong to its complex
Resource: http://proteincomplexes.org/

Genes (18):
ACTL6A ARID1A ARID2 BCL7B BCL7C BRD7 DPF2 DPF3 PBRM1 SMARCA2 SMARCA4 SMARCC1 SMARCC2 SMARCD1 SMARCD2 SMARCD3 SMARCE1 SS18L1

Gene list: ARID1B
